# normal mitochondrial fusion

Organism: Schizosaccharomyces pombe
Source: PomBase single-locus phenotype annotations

A cellular process phenotype observed in the vegetative growth phase of the life cycle in which mitochondrial fusion, the merging of two or more separate mitochondria into a single compartment, is normal (i.e. indistinguishable from wild type).

Genes whose perturbation gives this phenotype (1):
- mmb1 (mitochondrial microtubule binder Mmb1): mmb1delta (deletion, microscopy) PMID:21856157

Identifier: FYPO:0000898
Synonyms: normal mitochondrial fusion during vegetative growth
Parent terms: is a normal cellular process during vegetative growth
